GO Biological Process Annotations 2023
Organism: Homo sapiens
Source: Harmonizome
curated annotations of genes with biological processes

cellular response to vasopressin: ADCY6, SCNN1A, SCNN1B, SCNN1D, SCNN1G
heart formation: EMP2, RBM20, SOX17
  The developmental process pertaining to the initial formation of the heart from unspecified parts. This process begins with the specific processes that contribute to the appearance of the heart field and the arrival of cardiac neural crest to the heart region. The process ends when the structural rudiment is recognizable. (Gene Ontology, GO_0060914)
formate transport: SLC26A6
  The directed movement of formate into, out of or within a cell, or between cells, by means of some agent such as a transporter or pore. (Gene Ontology, GO_0015724)
S-adenosylmethionine cycle: AHCY, AHCYL1, AHCYL2, MTRR
  A cyclic series of interconversions involving S-adenosylmethionine, S-adenosyl-L-homocysteine, L-cysteine, and L-methionine. Couples utilization of the methyl group of SAM with recycling of the homocysteinyl group and regeneration of methionine. (Gene Ontology, GO_0033353)
zymogen inhibition: CARD16, CARD18, CARD8, CAST, CST7, XIAP
  Any process that prevents the proteolytic processing of an inactive enzyme to an active form. (Gene Ontology, GO_0097341)
CTP catabolic process: ENTPD7
arginine catabolic process to glutamate: OAT
postsynaptic endocytosis: AP2A1, AP2A2, AP2B1, AP2M1, AP2S1
detection of fungus: CLEC6A, CLEC7A, TLR4
  The series of events in which a stimulus from a fungus is received and converted into a molecular signal. (Gene Ontology, GO_0016046)
box H/ACA snoRNP assembly: SHQ1, TNIP1
pyrimidine deoxyribonucleoside triphosphate biosynthetic process: CMPK2, DTYMK
  The chemical reactions and pathways resulting in the formation of pyrimidine deoxyribonucleoside triphosphate, a compound consisting of a pyrimidine base linked to a deoxyribose sugar esterified with triphosphate on the sugar. (Gene Ontology, GO_0009212)
cellobiose catabolic process: LCT
butyrate catabolic process: ACADS
  The chemical reactions and pathways resulting in the breakdown of butyrate, the anion of butyric acid. (Gene Ontology, GO_0046359)
D-alanine transport: SLC7A10
  The directed movement of D-alanine, the D-enantiomer of 2-aminopropanoic acid, into, out of or within a cell, or between cells, by means of some agent such as a transporter or pore. (Gene Ontology, GO_0042941)
acetylcholine secretion: SLC44A4
  The regulated release of acetylcholine by a cell. (Gene Ontology, GO_0061526)
Fas signaling pathway: CASP8AP2, FAS
  A series of molecular signals initiated by the binding of a ligand to the receptor Fas on the surface of the cell, and ending with regulation of a downstream cellular process, e.g. transcription. Fas is a death domain-containing member of the tumor necrosis factor receptor (TNFR) superfamily. (Gene Ontology, GO_0036337)
regulation of complement activation, lectin pathway: A2M, SERPING1
  Any process that modulates the frequency, rate or extent of the lectin pathway of complement activation. (Gene Ontology, GO_0001868)
melanocyte apoptotic process: CEL
  Any apoptotic process in a melanocyte, the main structural component of the epidermis. (Gene Ontology, GO_1902362)
homoserine metabolic process: CTH
  The chemical reactions and pathways involving homoserine, alpha-amino-gamma-hydroxybutyric acid, an intermediate in the biosynthesis of cystathionine, threonine and methionine. (Gene Ontology, GO_0009092)
L-cystine transport: CTNS, SLC1A4, SLC7A11, SLC7A9
  The directed movement of L-cystine (also known as dicysteine) into, out of or within a cell, or between cells, by means of some agent such as a transporter or pore. (Gene Ontology, GO_0015811)
positive regulation of enamel mineralization: AMTN, ODAPH, CFTR, ENAM, SLC4A2
regulation of metaphase plate congression: DYNC1H1, MAD1L1, NUMA1, SPAG5, TTL
  Any process that modulates the rate, frequency, or extent of metaphase plate congression, the alignment of chromosomes at the metaphase plate, a plane halfway between the poles of the spindle. (Gene Ontology, GO_0090235)
tripeptide import across plasma membrane: SLC15A1
regulation of testosterone secretion: NMB
  Any process that modulates the frequency, rate or extent of testosterone secretion. (Gene Ontology, GO_2000843)
thiamine-containing compound biosynthetic process: TPK1
diadenosine triphosphate catabolic process: FHIT
interleukin-5-mediated signaling pathway: CSF2RB, IL5, IL5RA, JAK2, LYN, STAT5A
  A series of molecular signals initiated by the binding of interleukin-5 to a receptor on the surface of a cell, and ending with regulation of a downstream cellular process, e.g. transcription. (Gene Ontology, GO_0038043)
renal protein absorption: GSN
  A renal system process in which proteins are taken up from the collecting ducts, glomerulus and proximal and distal loops of the nephron. In non-mammalian species, absorption may occur in related structures (e.g. protein absorption is observed in nephrocytes in Drosophila, see PMID:23264686). (Gene Ontology, GO_0097017)
positive regulation of phosphatidylcholine metabolic process: ACSL3
male gamete generation: HROB, MCM8, PRDM9
  Generation of the male gamete; specialised haploid cells produced by meiosis and along with a female gamete takes part in sexual reproduction. (Gene Ontology, GO_0048232)
